DSG2
Homo sapiens, Harmonizome dataset Pathway Commons Protein-Protein Interactions

desmoglein 2. Desmosomes are cell-cell junctions between epithelial, myocardial, and certain other cell types. This gene product is a calcium-binding transmembrane glycoprotein component of desmosomes in vertebrate epithelial cells. Currently, three desmoglein subfamily members have been identified and all are members of the cadherin cell adhesion molecule superfamily. These desmoglein gene family members are located in a cluster on chromosome 18. This second family member is expressed in colon, colon carcinoma, and other simple and stratified epithelial-derived cell lines. Mutations in this gene have been associated with arrhythmogenic right ventricular dysplasia, familial, 10. [provided by RefSeq, Jul 2008] (NCBI Entrez Gene Database, 1829)

Link: http://www.ncbi.nlm.nih.gov/gene/1829
Set type: interacting protein
Association: protein-protein associations from low-throughput or high-throughput protein-protein interaction data
Measurement: association by data aggregation

Genes (89):
NEXN GNAI3 GPRC5A SART3 CD59 JUP STOM HNRNPU RCN2 HNRNPA1L2 RBMX GNAI1 MISP PPP1R12A ITGA5 HNRNPH1 FYN PAN2 LYPD3 HLA-A GNAS TMOD3 VTN RRAS2 RTN4RL2
FLOT1 DSC2 GAPDH LGALS3BP LGALS3 ITGB1 HNRNPCL1 CHCHD2 RYK CASP3 SPECC1 ALPP PPFIA3 PROCR PKP2 UBC SACK1H SLC1A5 PLXNB2 P4HB CPM PSEN1 FOLR1 HNRNPA1 ABCG2
CD44 CD276 NCSTN GNB4 ENG ADRB2 CBX1 FLOT2 PKP3 GNG12 SACK1B CSNK1A1L CD55 EED DAG1 RCN1 PKM SVIL CD109 RPA2 TFRC GNB1 ALDH18A1 LYN CSPG4
GNAI2 CSNK1A1 TRIM69 RPL17 LGALS1 DSC1 PLIN3 PACSIN3 GNB2 JCHAIN L1CAM RAB10 PDIA6 MPZL1
